# norepinephrine biosynthetic process

Organism: Rattus norvegicus
Source: Gene Ontology annotations
Aspect: biological process
Evidence codes: IBA biological aspect of ancestor; IEA electronic annotation; IMP mutant phenotype; ISO sequence orthology; ISS sequence or structural similarity; TAS traceable author statement

The chemical reactions and pathways resulting in the formation of norepinephrine, a hormone secreted by the adrenal medulla, and a neurotransmitter in the sympathetic peripheral nervous system and in some tracts in the central nervous system. It is also the demethylated biosynthetic precursor of epinephrine.

Genes annotated directly (8):
- Epas1 (endothelial PAS domain protein 1): involved in, IMP PMID:19457096
- Hand2 (heart and neural crest derivatives expressed 2): acts upstream of positive effect, ISO
- Dbh (dopamine beta-hydroxylase): acts upstream of or within, ISO | involved in, IMP PMID:10573542; TAS PMID:11914591; ISS; IBA; 2 more
- Atp7a (ATPase copper transporting alpha): acts upstream of or within, ISO
- Insm1 (INSM transcriptional repressor 1): involved in, ISO
- Kl (Klotho): involved in, IMP PMID:20086041
- Gata3 (GATA binding protein 3): acts upstream of or within, ISO
- Th (tyrosine hydroxylase): involved in, IBA; ISO

Identifier: GO:0042421
Synonyms: levarterenol biosynthesis; levarterenol biosynthetic process; noradrenaline biosynthesis; noradrenaline biosynthetic process; norepinephrine anabolism; norepinephrine biosynthesis
Parent terms: is a norepinephrine metabolic process; is a catecholamine biosynthetic process
